Structure: int9R embryonic
Species: Caenorhabditis elegans
Database: Alliance of Genome Resources curated wild-type expression
Description: Intestinal cell of the nineth intestinal ring, right side.
Identifier: WBbt:0004342
Parent terms: is a intestinal cell; is a embryonic cell

Genes expressed here (9):
- elt-2 (Transcription factor elt-2): (Nematoda Life Stage, immunohistochemistry) PMID:9659934; (Nematoda Life Stage, in situ reporter) PMID:9659934
- vav-1 (Protein vav;Protein vav-1): (Nematoda Life Stage, in situ reporter) PMID:16213217
- rpl-5 (Large ribosomal subunit protein uL18): (Nematoda Life Stage, in situ reporter) PMID:11997343
- mir-240 (ncRNA): (Nematoda Life Stage, in situ reporter) PMID:23141108
- nhr-79 (Nuclear hormone receptor family member nhr-79;Nuclear receptor domain-containing protein): (Nematoda Life Stage, in situ reporter) PMID:11997343
- aqp-8 (Aquaporin-9): (Nematoda Life Stage, in situ reporter) PMID:23334498
- F53H8.3 (Major facilitator superfamily (MFS) profile domain-containing protein): (Nematoda Life Stage, in situ reporter) PMID:11997343
- srh-2 (G protein-coupled receptor;Serpentine Receptor, class H): (Nematoda Life Stage, immunohistochemistry) PMID:7781887
- mir-786 (ncRNA): (Nematoda Life Stage, in situ reporter) PMID:23141108
